Relations of Homo sapiens BET1L in curated interaction databases, through Pathway Commons

BET1L interacts with APP (BioGRID) [PMID 21832049]; ARCN1 (HPRD) [PMID 12388752]; ARL1 (BioGRID) [PMID 35844135]; B3GAT1 (BioGRID) [PMID 34079125]; BET1 (IntAct/BioGRID) [PMID 29568061]; CA9 (BioGRID) [PMID 28692057]; CAV1 (BioGRID) [PMID 34079125]; CFTR (IntAct) [PMID 36012204]; COPA (BioGRID/HPRD) [PMID 12388752]; COPB1 (HPRD) [PMID 12388752]; COPB2 (HPRD) [PMID 12388752]; COPE (HPRD) [PMID 12388752]; COPG1 (HPRD) [PMID 12388752]; COPG2 (HPRD) [PMID 12388752]; EBAG9 (BioGRID) [PMID 34079125]; ELOVL5 (BioGRID) [PMID 34079125]; ERGIC2 (BioGRID) [PMID 34079125]; FHIP2A (IntAct/BioGRID) [PMID 34882091]; GJD3 (BioGRID) [PMID 34079125]; GORAB (IntAct/BioGRID) [PMID 21988832]; GOSR1 (BioGRID/HPRD) [PMID 11927603, 12388752, 35271311]; GOSR2 (BioGRID) [PMID 35271311]; HNRNPD (BioGRID) [PMID 15231747]; HSD3B7 (BioGRID) [PMID 34079125]; LAMP1 (BioGRID) [PMID 34079125].
BET1L interacts with LAMP2 (BioGRID) [PMID 34079125]; NAPA (IntAct/BioGRID) [PMID 30833792]; NRSN1 (BioGRID) [PMID 33961781]; NSF (BioGRID) [PMID 35271311]; OTULINL (BioGRID) [PMID 31056421]; RAB18 (BioGRID) [PMID 35271311]; RAB2A (BioGRID) [PMID 34079125]; RAB5A (BioGRID) [PMID 34079125]; RAB7A (BioGRID) [PMID 34432599]; SCFD1 (BioGRID) [PMID 35271311]; SEC22B (BioGRID) [PMID 33961781]; STX18 (IntAct/BioGRID) [PMID 28514442, 33961781]; STX5 (BioGRID/HPRD) [PMID 11927603, 12388752, 35271311]; TGOLN2 (IntAct/BioGRID) [PMID 29568061]; TMEM17 (IntAct/BioGRID) [PMID 26638075]; TMEM216 (IntAct/BioGRID) [PMID 26638075]; TMT1A (BioGRID) [PMID 34079125]; TRAPPC12 (BioGRID) [PMID 33961781]; UBE3B (BioGRID) [PMID 35271311]; USO1 (HPRD) [PMID 11927603]; VAMP3 (BioGRID) [PMID 35271311]; VAMP5 (IntAct/BioGRID) [PMID 30833792, 33961781]; VARS1 (BioGRID) [PMID 35271311]; YKT6 (BioGRID/HPRD) [PMID 11927603, 12388752]; ZFPL1 (BioGRID) [PMID 34079125].